Organism: Mus musculus
Source: miEAA, GO Annotations indirect mature

microRNAs (8):
mmu-miR-3110-5p, mmu-miR-5125, mmu-miR-3087-3p, mmu-miR-1981-5p, mmu-miR-1971, mmu-miR-3470b, mmu-miR-5127, mmu-miR-150-5p

microRNA set: regulation of acute inflammatory response to antigenic stimulus (GO:0002864)
